Organism: Homo sapiens
Source: miEAA, miRPathDB GO Biological process mature

microRNAs (2):
hsa-miR-1-5p, hsa-miR-31-5p

microRNA set: regulation of water loss via skin
